Disease: neurodevelopmental disorder with ataxic gait, absent speech, and decreased cortical white matter
Species: Xenopus tropicalis
Database: Alliance of Genome Resources disease annotations
Description: An autosomal dominant intellectual developmental disorder characterized by severely delayed psychomotor development apparent from infancy including delayed and difficulty walking, intellectual disability, and absent speech; decreased cortical white matter often with other brain anomalies; and variable additional features including hip dysplasia, tapering fingers, and seizures that has material basis in heterozygous mutation in the RAB11B gene on chromosome 19p13.
Identifier: DOID:0070753
Synonyms: NDAGSCW; RAB11B-RELATED CONDITION
Parent terms: is a autosomal dominant intellectual developmental disorder; is a Leukoencephalopathies
Evidence codes: IEA electronic annotation

Associated genes (2):
- rab11b (RAB11B, member RAS oncogene family gene 1): implicated via orthology, IEA based on RAB11B (Hsa)
- rab11b.2 (RAB11B, member RAS oncogene family, gene 2): implicated via orthology, IEA based on RAB11B (Hsa)
